Organism: Mus musculus
Source: miEAA, GO Annotations indirect mature

microRNAs (11):
- mmu-miR-1199-5p
- mmu-miR-125b-1-3p
- mmu-miR-129-5p
- mmu-miR-136-5p
- mmu-miR-149-5p
- mmu-miR-181a-5p
- mmu-miR-223-3p
- mmu-miR-298-5p
- mmu-miR-301b-3p
- mmu-miR-344g-3p
- mmu-miR-709

microRNA set: U2 snRNA binding (GO:0030620)
